Organism: Homo sapiens
Source: Enrichr library Achilles fitness
Set type: genes whose shRNA knockdown changes the fitness of a cancer cell line more than in other lines
Resource: http://www.broadinstitute.org/achilles

Fitness increased (75):
RBP2, SCO2, INSRR, WDR54, BATF2, PARP6, OTUB2, CYBRD1, RPS29, ZNF490, YWHAB, TSC22D4, AKR1B1, PSMC4, LGR6, LY75, TYROBP, ITGA2B, PDE4DIP, MRPL38, PDGFRA, NECAB2, PSMC1, GALNTL5, NPTN,
EIF4A3, ENTPD2, PFAS, STEAP3, SULT4A1, CAPN12, COL4A2, TRAIP, NR6A1, COPZ1, PLEKHG3, TMED6, FDPS, RYR2, UHRF2, PLXNB2, PEX1, HARS2, OR6B3, GLP2R, AQP3, ADAMTS18, CYP2C9, RNF149, ARID1B,
IFI30, SLC37A2, KLK1, TRIM6, OR51V1, DUS3L, OC90, DIO2, ACLY, GCKR, SUCLG2, HOXA9, COX8A, PCDH15, SLC39A13, KRR1, ACOT2, OR2AK2, PIK3R6, PNPT1, DLL3, ABCD2, HPD, SLC25A27, NDUFA9

Fitness decreased (57):
- AASDHPPT (aminoadipate-semialdehyde dehydrogenase-phosphopantetheinyl transferase)
- ARF5 (ARF GTPase 5)
- ATF6 (activating transcription factor 6)
- ATP6V1G2 (ATPase H+ transporting V1 subunit G2)
- BCL2L1 (BCL2 like 1)
- BRSK2 (BR serine/threonine kinase 2)
- CDS1 (CDP-diacylglycerol synthase 1)
- COPS5 (COP9 signalosome subunit 5)
- CXCL1 (C-X-C motif chemokine ligand 1)
- E4F1 (E4F transcription factor 1)
- EBAG9 (estrogen receptor binding site associated antigen 9)
- EIF4G1 (eukaryotic translation initiation factor 4 gamma 1)
- EVPL (envoplakin)
- FMNL1 (formin like 1)
- FOXH1 (forkhead box H1)
- GPR83 (G protein-coupled receptor 83)
- GTF3A (general transcription factor IIIA)
- IKZF2 (IKAROS family zinc finger 2)
- INTS12 (integrator complex subunit 12)
- MSL2 (MSL complex subunit 2)
- MYNN (myoneurin)
- NCAN (neurocan)
- NDUFB10 (NADH:ubiquinone oxidoreductase subunit B10)
- NT5C1B-RDH14 (NT5C1B-RDH14 readthrough)
- PCDHGC3 (protocadherin gamma subfamily C, 3)
- POLR2C (RNA polymerase II subunit C)
- PPP2R2A (protein phosphatase 2 regulatory subunit Balpha)
- PPP2R2D (protein phosphatase 2 regulatory subunit Bdelta)
- PRPF38A (pre-mRNA processing factor 38A)
- PRRG4 (proline rich and Gla domain 4)
- PTGR2 (prostaglandin reductase 2)
- RAB17 (RAB17, member RAS oncogene family)
- RAB31 (RAB31, member RAS oncogene family)
- RHOV (ras homolog family member V)
- RNF144A (ring finger protein 144A)
- RNF34 (ring finger protein 34)
- SCGB1A1 (secretoglobin family 1A member 1)
- SEMA3A (semaphorin 3A)
- SLA2 (Src like adaptor 2)
- SLC16A7 (solute carrier family 16 member 7)
- SLC33A1 (solute carrier family 33 member 1)
- SNX2 (sorting nexin 2)
- SPCS2 (signal peptidase complex subunit 2)
- SYT4 (synaptotagmin 4)
- TAS2R42 (taste 2 receptor member 42)
- THNSL1 (threonine synthase like 1)
- TRIM34 (tripartite motif containing 34)
- TRIM6-TRIM34 (TRIM6-TRIM34 readthrough)
- UBAP1 (ubiquitin associated protein 1)
- UBL4A (ubiquitin like 4A)
- UBXN8 (UBX domain protein 8)
- UNC5C (unc-5 netrin receptor C)
- USP6 (ubiquitin specific peptidase 6)
- WWOX (WW domain containing oxidoreductase)
- ZNF124 (zinc finger protein 124)
- ZNF222 (zinc finger protein 222)
- ZNF79 (zinc finger protein 79)

Set: NCIH1792-lung
